# connexin binding (GO:0071253)

Organism: Rattus norvegicus
Source: miEAA, GO Annotations indirect mature

microRNAs (1):
rno-miR-1-3p
